molybdopterin adenylyltransferase activity
Mus musculus, Gene Ontology annotations

Catalysis of the reaction ATP + molybdopterin = diphosphate + adenylyl-molybdopterin.

Identifier: GO:0061598
Parent terms: is a adenylyltransferase activity
Aspect: molecular function
Evidence codes: IEA electronic annotation; ISO sequence orthology; ISS sequence or structural similarity

Genes annotated directly (1):
- Gphn (gephyrin): enables, IEA; ISO; ISS
